# Usf1 (upstream transcription factor 1)

Organism: Mus musculus
Source: DoRothEA
Confidence scale: A (highest, curated) to E (lowest, predicted from motifs or co-expression)

Confidence A, negative mode of regulation (3):
- Ptgs2 (prostaglandin-endoperoxide synthase 2)
- Cyp1a1 (cytochrome P450, family 1, subfamily a, polypeptide 1)
- Cyp19a1 (cytochrome P450, family 19, subfamily a, polypeptide 1)

Confidence A, positive mode of regulation (52):
- Slc19a1 (solute carrier family 19 (folate transporter), member 1)
- Serpine1 (serine (or cysteine) peptidase inhibitor, clade E, member 1)
- Ciita (class II transactivator)
- Isg20 (interferon-stimulated protein)
- Cebpa (CCAAT/enhancer binding protein alpha)
- Nup188 (nucleoporin 188)
- Brca2 (breast cancer 2, early onset)
- Apc (APC, WNT signaling pathway regulator)
- Cd2 (CD2 antigen)
- Tert (telomerase reverse transcriptase)
- Ptgds (prostaglandin D2 synthase (brain))
- B2m (beta-2 microglobulin)
- Trim25 (tripartite motif-containing 25)
- Fasn (fatty acid synthase)
- Ogn (osteoglycin)
- Ccnb1 (cyclin B1)
- Myh9 (myosin, heavy polypeptide 9, non-muscle)
- Abca1 (ATP-binding cassette, sub-family A member 1)
- Gck (glucokinase)
- Fcer1a (Fc receptor, IgE, high affinity I, alpha polypeptide)
- Gata5 (GATA binding protein 5)
- Apoa2 (apolipoprotein A-II)
- Fbp1 (fructose bisphosphatase 1)
- Cyp1a2 (cytochrome P450, family 1, subfamily a, polypeptide 2)
- Serbp1 (serpine1 mRNA binding protein 1)
- Slc22a2 (solute carrier family 22 (organic cation transporter), member 2)
- Cxcr4 (C-X-C motif chemokine receptor 4)
- Tyms (thymidylate synthase)
- Ctsd (cathepsin D)
- Hoxb7 (homeobox B7)
- Tgfb1 (transforming growth factor, beta 1)
- Slc1a3 (solute carrier family 1 (glial high affinity glutamate transporter), member 3)
- Apex1 (apurinic/apyrimidinic endonuclease 1)
- S100a6 (S100 calcium binding protein A6 (calcyclin))
- Pigr (polymeric immunoglobulin receptor)
- Ctsb (cathepsin B)
- Ptpn6 (protein tyrosine phosphatase, non-receptor type 6)
- P4ha1 (procollagen-proline, 2-oxoglutarate 4-dioxygenase (proline 4-hydroxylase), alpha 1 polypeptide)
- Ifng (interferon gamma)
- Sf1 (splicing factor 1)
- Apoa5 (apolipoprotein A-V)
- Top3a (topoisomerase (DNA) III alpha)
- Fmr1 (fragile X messenger ribonucleoprotein 1)
- Tcn2 (transcobalamin 2)
- Hoxb4 (homeobox B4)
- Lipc (lipase C, hepatic type)
- Cdk4 (cyclin dependent kinase 4)
- Apoc3 (apolipoprotein C-III)
- Pklr (pyruvate kinase liver and red blood cell)
- Id4 (inhibitor of DNA binding 4)
- Tgfb2 (transforming growth factor, beta 2)
- Hmox1 (heme oxygenase 1)
